# Forasartan Action Pathway

Organism: Rattus norvegicus
Source: PathWhiz, Enrichment Map gene sets
Note: members projected from human orthologs

Genes (4):
- Ace (angiotensin I converting enzyme)
- Agt (angiotensinogen)
- Agtr1a (angiotensin II receptor, type 1a)
- Ren (renin)

Identifier: PW000280
